# ocular albinism 1

Organism: Homo sapiens
Source: DISEASES (Jensen lab), knowledge channel; confidence from 1 to 5

An eye disease that is characterized by reduced pigmentation of the iris and the resulting impairment of visual acuity without significantly affecting the color of skin or hair and has material basis in mutation in the GPR143 gene that encodes segments of the melanosomes that stores melanin.

Genes annotated directly (1):
- GPR143 (G protein-coupled receptor 143): confidence 5, MedlinePlus

Identifier: DOID:0050633
Synonyms: Nettleship-Falls type ocular albinism; OA1; ocular albinism; Ocular Albinism Type 1; ocular albinism type I
Parent terms: is a Albinism
